sclerosing cholangitis
Mus musculus, Alliance of Genome Resources disease annotations

Chronic inflammatory disease of the BILIARY TRACT. It is characterized by fibrosis and hardening of the intrahepatic and extrahepatic biliary ductal systems leading to bile duct strictures, CHOLESTASIS, and eventual BILIARY CIRRHOSIS.

Identifier: DOID:14268
Synonyms: fibrosing cholangitis; ISOLATED NEONATAL SCLEROSING CHOLANGITIS; Sclerosing Cholangiitides; Sclerosing Cholangiitis; Sclerosing Cholangitides
Parent terms: is a cholangitis
Child terms with annotated genes: primary sclerosing cholangitis (11)
Evidence codes: IEA electronic annotation

Associated genes (1):
- Dcdc2a (doublecortin domain containing 2a): implicated via orthology, IEA based on DCDC2 (Hsa)

Further genes annotated to more specific terms (11):
- Vdr (vitamin D (1,25-dihydroxyvitamin D3) receptor)
- Mir155 (microRNA 155)
- Gnrhr (gonadotropin releasing hormone receptor)
- Dnase1 (deoxyribonuclease I)
- H2-Ab1 (histocompatibility 2, class II antigen A, beta 1)
- Abcb4 (ATP-binding cassette, sub-family B member 4)
- Cftr (CF transmembrane conductance regulator)
- Mir200b (microRNA 200b)
- Tnf (tumor necrosis factor)
- Krt18 (keratin 18)
- Vegfa (vascular endothelial growth factor A)
